# cellular response to xenobiotic stimulus

Organism: Homo sapiens
Source: miEAA, miRPathDB GO Biological process mature

microRNAs (3):
hsa-miR-18a-5p hsa-miR-574-3p hsa-miR-6826-5p
